GO term: chromatin silencing complex
Species: Sus scrofa
Database: Gene Ontology annotations
Description: Any protein complex that mediates changes in chromatin structure that result in transcriptional silencing.
Identifier: GO:0005677
Parent terms: is a nuclear protein-containing complex
Child terms with annotated genes: eNoSc complex (1); chromatin lock complex (1); HUSH complex (2); HUSH2 complex (3)
Aspect: cellular component
Evidence codes: IBA biological aspect of ancestor; IEA electronic annotation

Genes annotated directly (5):
- SUV39H1 (SUV39H1 histone lysine methyltransferase): part of, IEA
- BAHD1 (bromo adjacent homology domain containing 1): part of, IBA; IEA
- SMARCA5 (SWI/SNF related, matrix associated, actin dependent regulator of chromatin, subfamily a, member 5): part of, IEA
- SUZ12 (SUZ12 polycomb repressive complex 2 subunit): part of, IBA; IEA
- RRP8 (ribosomal RNA processing 8): part of, IEA

Further genes annotated to more specific terms (4):
PPHLN1, RB1, TASOR2, MPHOSPH8
